# P-type calcium transporter activity involved in regulation of presynaptic cytosolic calcium ion concentration

Organism: Mus musculus
Source: Gene Ontology annotations
Aspect: molecular function
Evidence codes: ISO sequence orthology

A calcium-transporting P-type ATPase activity involved in regulation of presynaptic cytosolic calcium ion concentration.

Genes annotated directly (1):
- Atp2b3 (ATPase, Ca++ transporting, plasma membrane 3): enables, ISO

Identifier: GO:1905056
Synonyms: ATP phosphohydrolase (Ca2+-transporting) involved in regulation of presynaptic cytosolic calcium ion concentration; ATPase-coupled calcium ion transmembrane transporter activity involved in regulation of presynaptic cytosolic calcium levels; Ca(2+)-transporting ATPase activity involved in regulation of presynaptic cytosolic calcium ion concentration; Ca2+-pumping ATPase activity involved in regulation of presynaptic cytosolic calcium ion concentration; Ca2+-transporting ATPase activity involved in regulation of presynaptic cytosolic calcium ion concentration; calcium transporting ATPase activity involved in regulation of presynaptic cytosolic calcium ion concentration
Parent terms: is a P-type calcium transporter activity
